# D-xylulokinase activity

Organism: Homo sapiens
Source: Gene Ontology annotations
Aspect: molecular function
Evidence codes: EXP inferred from experiment; IBA biological aspect of ancestor; IDA direct assay; IEA electronic annotation; TAS traceable author statement

Catalysis of the reaction: D-xylulose + ATP = D-xylulose 5-phosphate + ADP + H+.

Genes annotated directly (1):
- XYLB (xylulokinase): enables, EXP PMID:23179721; IDA PMID:23179721; TAS PMID:9763671; IEA; 1 more

Identifier: GO:0004856
Parent terms: is a phosphotransferase activity, alcohol group as acceptor; is a carbohydrate kinase activity
